ATP5F1D (Homo sapiens): relations recorded in curated interaction databases

ATP5F1D interacts with ACAD9 (IntAct/BioGRID) [PMID 23260140, 32877691]; ACKR3 (BioGRID) [PMID 26186194, 33961781]; ACTBL2 (IntAct/BioGRID) [PMID 28514442, 33961781]; ARB2A (IntAct/BioGRID) [PMID 28514442, 33961781]; ATG5 (IntAct) [PMID 17353931]; ATP5F1A (IntAct/BioGRID) [PMID 19688755, 22939629, 23260140, 26344197, 28514442, 33961781]; ATP5F1B (IntAct/BioGRID) [PMID 19688755, 22939629, 23260140, 26344197, 28514442, 33961781]; ATP5F1C (IntAct/BioGRID) [PMID 19688755, 23260140, 26344197, 28514442, 33961781]; ATP5F1E (IntAct/BioGRID) [PMID 26344197, 28514442, 32296183, 33961781]; ATP5MC3 (IntAct/BioGRID) [PMID 28514442, 33961781]; ATP5ME (IntAct/BioGRID) [PMID 19688755, 26344197, 28514442, 33961781]; ATP5MF (IntAct/BioGRID) [PMID 19688755, 26344197]; ATP5MG (IntAct/BioGRID) [PMID 19688755, 23260140, 26344197, 28514442, 33961781]; ATP5PB (IntAct/BioGRID) [PMID 19688755, 22939629, 23260140, 26344197, 28514442, 33961781]; ATP5PD (IntAct/BioGRID) [PMID 19688755, 23260140, 26344197, 28514442, 33961781]; ATP5PF (IntAct/BioGRID) [PMID 19688755, 26344197, 33961781]; ATP5PO (IntAct/BioGRID) [PMID 23260140, 26344197, 28514442, 33961781]; ATP6V0C (BioGRID) [PMID 33961781]; ATP6V0D1 (BioGRID) [PMID 26344197]; ATXN1 (IntAct) [PMID 32814053]; AUH (BioGRID) [PMID 28514442, 32877691, 33961781]; BLK (IntAct/BioGRID) [PMID 25852190]; C1QBP (BioGRID) [PMID 32877691]; CAV2 (IntAct/BioGRID) [PMID 31980649]; CCDC90B (BioGRID) [PMID 32877691].
ATP5F1D interacts with CDK2 (BioGRID) [PMID 21319273]; CERS2 (BioGRID) [PMID 33961781]; COPB2 (IntAct/BioGRID) [PMID 28514442]; COX4I1 (BioGRID) [PMID 26344197]; COX5A (BioGRID) [PMID 26344197]; CPT2 (IntAct/BioGRID) [PMID 28514442, 33961781]; CS (BioGRID) [PMID 32877691]; DDOST (BioGRID) [PMID 26344197]; DHRS4 (IntAct/BioGRID) [PMID 28514442, 33961781]; DMAC2L (IntAct) [PMID 19688755]; DNAJC28 (BioGRID) [PMID 33957083]; E2F4 (BioGRID) [PMID 35253629]; ECSIT (IntAct) [PMID 23260140]; EIF1B (IntAct) [PMID 17353931]; ESR1 (IntAct/BioGRID) [PMID 31527615]; ESR2 (BioGRID) [PMID 29509190]; EXOSC3 (BioGRID) [PMID 15231747]; EZH2 (BioGRID) [PMID 36517590]; FASTKD2 (BioGRID) [PMID 32877691]; FASTKD5 (BioGRID) [PMID 32877691]; FOXRED1 (IntAct) [PMID 23260140]; FRMD3 (IntAct/BioGRID) [PMID 24366813]; FURIN (BioGRID) [PMID 34709727]; FZR1 (BioGRID) [PMID 33306668]; GATD3 (BioGRID) [PMID 32877691].
ATP5F1D interacts with GFM1 (BioGRID) [PMID 32877691]; GFM2 (BioGRID) [PMID 32877691]; GRSF1 (BioGRID) [PMID 32877691]; GTPBP6 (BioGRID) [PMID 33961781]; H4C1 (BioGRID) [PMID 30804502]; H4C11 (BioGRID) [PMID 30804502]; H4C12 (BioGRID) [PMID 30804502]; H4C13 (BioGRID) [PMID 30804502]; H4C14 (BioGRID) [PMID 30804502]; H4C15 (BioGRID) [PMID 30804502]; H4C16 (BioGRID) [PMID 30804502]; H4C2 (BioGRID) [PMID 30804502]; H4C3 (BioGRID) [PMID 30804502]; H4C4 (BioGRID) [PMID 30804502]; H4C5 (BioGRID) [PMID 30804502]; H4C6 (BioGRID) [PMID 30804502]; H4C8 (BioGRID) [PMID 30804502]; H4C9 (BioGRID) [PMID 30804502]; HARS2 (BioGRID) [PMID 33961781]; HINT2 (BioGRID) [PMID 32877691]; HTR1B (BioGRID) [PMID 33961781]; IMMP2L (IntAct/BioGRID) [PMID 31617661]; KIF20A (BioGRID) [PMID 31586073]; KRTAP10-8 (IntAct/BioGRID) [PMID 32296183]; LARP7 (BioGRID) [PMID 26725010, 29845934].
ATP5F1D interacts with LARS2 (IntAct/BioGRID) [PMID 28514442, 33961781]; MAPT (IntAct) [PMID 35063084]; MCUR1 (BioGRID) [PMID 32877691]; MDFI (IntAct/BioGRID) [PMID 32296183]; MDH2 (BioGRID) [PMID 32877691]; MEPCE (BioGRID) [PMID 29845934]; METTL15 (BioGRID) [PMID 32877691]; METTL17 (BioGRID) [PMID 32877691]; MRPL11 (BioGRID) [PMID 32877691]; MRRF (BioGRID) [PMID 32877691]; MT-ATP6 (IntAct) [PMID 23260140]; MT-ATP8 (IntAct/BioGRID) [PMID 28514442, 33961781]; MTCH1 (BioGRID) [PMID 26344197]; MTERF3 (BioGRID) [PMID 32877691]; MTG2 (IntAct/BioGRID) [PMID 28514442, 32877691, 33961781]; MTIF2 (IntAct/BioGRID) [PMID 28514442, 32877691, 33961781]; MTIF3 (BioGRID) [PMID 32877691]; MTNAP1 (IntAct/BioGRID) [PMID 28514442]; MTRES1 (BioGRID) [PMID 32877691]; NBPF19 (BioGRID) [PMID 32296183]; NDUFB5 (IntAct/BioGRID) [PMID 28514442, 33961781]; NIPSNAP3A (IntAct/BioGRID) [PMID 28514442]; NOTCH2NLA (BioGRID) [PMID 32296183]; NOTCH2NLC (IntAct) [PMID 32296183]; NR3C1 (BioGRID) [PMID 31182584].
ATP5F1D interacts with PDK1 (IntAct/BioGRID) [PMID 29568061]; PJA2 (BioGRID) [PMID 35918402]; PLEKHA4 (BioGRID) [PMID 31091453]; PMPCA (BioGRID) [PMID 32877691]; PMPCB (BioGRID) [PMID 32877691]; PNPT1 (IntAct/BioGRID) [PMID 28514442, 33961781]; POMK (IntAct/BioGRID) [PMID 32707033]; PRNP (IntAct/BioGRID) [PMID 29791485]; PSMD6 (IntAct) [PMID 17353931]; PUS1 (IntAct/BioGRID) [PMID 28514442]; RECQL4 (BioGRID) [PMID 29229926]; RIN3 (IntAct/BioGRID) [PMID 32552912]; RIPK2 (IntAct) [PMID 17353931]; RMND1 (BioGRID) [PMID 32877691]; RPUSD3 (BioGRID) [PMID 32877691]; RPUSD4 (BioGRID) [PMID 32877691]; RTN4IP1 (IntAct/BioGRID) [PMID 28514442, 33961781]; SGCZ (BioGRID) [PMID 33961781]; SGK1 (IntAct) [PMID 17353931]; SIRT3 (IntAct/BioGRID) [PMID 28514442]; SKA3 (BioGRID) [PMID 33106477]; SLC15A3 (IntAct/BioGRID) [PMID 30833792]; SLC27A3 (IntAct/BioGRID) [PMID 28514442]; SLC38A1 (IntAct) [PMID 25561175]; SLIRP (BioGRID) [PMID 32877691].
ATP5F1D interacts with SMARCB1 (IntAct) [PMID 30108113]; SNX27 (BioGRID) [PMID 34315543]; SRSF11 (IntAct/BioGRID) [PMID 32296183]; SSBP1 (BioGRID) [PMID 32877691]; SUN2 (IntAct/BioGRID) [PMID 30833792]; TAGLN (IntAct) [PMID 32774160]; TAS2R19 (BioGRID) [PMID 33961781]; TBC1D32 (BioGRID) [PMID 32060556]; TBRG4 (BioGRID) [PMID 32877691]; TMEM70 (BioGRID) [PMID 32877691]; TNS2 (IntAct) [PMID 32296183]; TOMM22 (IntAct/BioGRID) [PMID 29568061]; TOP3A (IntAct/BioGRID) [PMID 28514442, 33961781]; TRIM55 (IntAct/BioGRID) [PMID 31391242]; TRIM63 (BioGRID) [PMID 31391242]; TRIM67 (BioGRID) [PMID 36215168]; TRMT61B (IntAct/BioGRID) [PMID 29568061]; TRUB2 (BioGRID) [PMID 32877691]; TSFM (IntAct/BioGRID) [PMID 28514442, 32877691]; TTN (IntAct/BioGRID) [PMID 23414517]; TUFM (BioGRID) [PMID 32877691]; UBE2M (BioGRID) [PMID 28581483]; UGT2B7 (IntAct) [PMID 24366439]; UNC93B1 (IntAct/BioGRID) [PMID 30833792]; VDAC1 (IntAct/BioGRID) [PMID 23260140, 26344197].
ATP5F1D interacts with VDAC2 (IntAct/BioGRID) [PMID 23260140, 26344197]; VDAC3 (IntAct/BioGRID) [PMID 23260140, 26344197]; VIPR2 (BioGRID) [PMID 33961781]; YARS2 (IntAct/BioGRID) [PMID 28514442, 33961781]; ZRANB1 (BioGRID) [PMID 35944360].
ATP5F1D is in a complex with ATP5F1A (IntAct/CORUM) [PMID 12110673, 14681455, 25938092, 26297831]; ATP5F1B (IntAct/CORUM) [PMID 12110673, 14681455, 25938092, 26297831]; ATP5F1C (IntAct/CORUM) [PMID 12110673, 14681455, 25938092, 26297831]; ATP5F1E (IntAct/CORUM) [PMID 12110673, 14681455, 25938092, 26297831]; ATP5F1EP2 (IntAct) [PMID 14681455, 25938092, 26297831]; ATP5IF1 (CORUM) [PMID 12110673]; ATP5MC1 (IntAct/CORUM) [PMID 12110673, 14681455, 25938092, 26297831]; ATP5MC2 (IntAct) [PMID 14681455, 25938092, 26297831]; ATP5MC3 (IntAct) [PMID 14681455, 25938092, 26297831]; ATP5ME (IntAct/CORUM) [PMID 12110673, 14681455, 25938092, 26297831]; ATP5MF (IntAct/CORUM) [PMID 12110673, 14681455, 25938092, 26297831]; ATP5MG (IntAct/CORUM) [PMID 12110673, 14681455, 25938092, 26297831]; ATP5MGL (IntAct) [PMID 14681455, 25938092, 26297831]; ATP5MJ (IntAct) [PMID 14681455, 25938092, 26297831]; ATP5MK (IntAct) [PMID 14681455, 25938092, 26297831]; ATP5PB (IntAct/CORUM) [PMID 12110673, 14681455, 25938092, 26297831]; ATP5PD (IntAct/CORUM) [PMID 12110673, 14681455, 25938092, 26297831]; ATP5PF (IntAct/CORUM) [PMID 12110673, 14681455, 25938092, 26297831]; ATP5PO (IntAct/CORUM) [PMID 12110673, 14681455, 25938092, 26297831]; MT-ATP6 (IntAct/CORUM) [PMID 12110673, 14681455, 25938092, 26297831]; MT-ATP8 (IntAct/CORUM) [PMID 12110673, 14681455, 25938092, 26297831].